microRNA set: cardiac muscle cell fate commitment (GO:0060923)
Species: Mus musculus
Database: miEAA, GO Annotations indirect mature

microRNAs (11):
- mmu-miR-15a-5p
- mmu-miR-17-5p
- mmu-miR-301b-3p
- mmu-miR-137-3p
- mmu-miR-20a-5p
- mmu-miR-124-3p
- mmu-miR-363-3p
- mmu-miR-16-5p
- mmu-miR-27a-3p
- mmu-miR-92a-3p
- mmu-miR-153-3p
